# PRDM6 (PR/SET domain 6)

Organism: Homo sapiens
Source: TFLink, small- and large-scale evidence

Targets (1605):
A2ML1, AAGAB, AARSD1, ABHD17C, ABL1, ABLIM1, ABRACL, ACACA, ACAD11, ACADM, ACAT2, ACOT7, ACSS1, ACTRT3, ACVR1, ACVR2A, ADAMTS6, ADAR, ADARB1, ADD3, ADGRA2, ADGRA3, ADGRF5, ADGRG6, ADGRL2,
ADPRHL1, AFP, AGFG1, AGL, AGPS, AGTPBP1, AHCYL1, AHCYL2, AIG1, AIRIM, AKAP13, AKAP6, AKT2, AKT3, ALDH1A2, ALDH3A2, ALDOA, ALOX15, ALOXE3, ALPK1, AMACR, AMBRA1, AMOTL1, ANAPC13, ANGPTL1,
ANKIB1, ANKRD12, ANKRD17, ANKRD28, ANKRD40, ANKRD44, ANKRD49, ANKUB1, ANO6, ANP32E, ANTXR2, ANXA1, ANXA3, AOPEP, AP1M1, AP4S1, APBB2, APOLD1, APOO, AQP7, ARAF, ARG2, ARGLU1, ARHGAP15, ARHGAP21,
ARHGAP32, ARHGEF3, ARHGEF7, ARID1A, ARID1B, ARID5B, ARIH1, ARIH2, ARL14, ARMC8, ARNT, ARPP19, ARRDC3, ASB5, ASCC1, ASF1A, ASPH, ATF5, ATF6, ATF7IP, ATG10, ATG12, ATG5, ATL2, ATOH1,
ATP11C, ATP13A3, ATP1A1, ATP2B1, ATP2C1, ATRX, ATXN10, ATXN7L1, AURKAIP1, AUTS2, AZI2, B3GALT2, B3GNT5, B4GALT6, BACH1, BACH2, BAHCC1, BARD1, BARX2, BAZ2B, BBX, BCAP29, BCAR3, BCAS3, BCAT1,
BCL2, BCL9, BCO1, BEST1, BFSP1, BHLHE40, BHLHE41, BLMH, BLOC1S5, BLOC1S5-TXNDC5, BLVRA, BMF, BMI1, BMPR1B, BNC2, BOLA1, BPIFC, BPTF, BRCA2, BRD2, BRI3BP, BRINP2, BRPF3, BRWD1, BTBD3,
BZW2, C17orf75, C18orf32, C1D, C1orf185, C1orf198, C21orf58, C2CD3, C2CD5, CA13, CA5B, CABLES1, CACNA1A, CACNA1D, CADM1, CALD1, CALHM4, CALM1, CALM2, CALM3, CAMSAP2, CAPZA2, CARF, CARHSP1, CASK,
CASP10, CASP8, CBFA2T2, CBFB, CBX1, CBX3, CBX5, CCBE1, CCDC159, CCDC18, CCDC192, CCDC33, CCDC34, CCDC77, CCDC82, CCDC85C, CCNB1IP1, CCND3, CCNL1, CCNYL1, CCPG1, CCSAP, CCT6B, CD24, CD55,
CDC14B, CDC42BPA, CDC50A, CDC73, CDCA7L, CDH17, CDH26, CDIN1, CDIP1, CDK1, CDK17, CDK2AP1, CDK6, CDKAL1, CDKL1, CDKL5, CDKN2B, CELF1, CELF2, CENPK, CENPU, CENPW, CEP120, CEP126, CEP162,
CEP170, CEP250, CEP76, CETN3, CFAP107, CFDP1, CFI, CFL2, CFLAR, CHAF1A, CHD2, CHD3, CHD7, CHEK2, CHN1, CHN2, CHRNA9, CIRBP, CLASP1, CLASP2, CLCN3, CLDN7, CLIP1, CLN3, CLN8,
CLPB, CLTC, CLTCL1, CLUL1, CLYBL, CMKLR2, CMTM6, CNIH4, CNKSR3, COBLL1, COL17A1, COL19A1, COL4A5, COL4A6, COL6A5, COL8A1, COMMD1, COMMD3, COMMD3-BMI1, COMMD4, COMMD6, COPB2, COPS4, COPS5, COQ5,
CORO1C, COX11, COX20, COX7A2L, CPEB4, CPNE8, CPS1, CPSF2, CPVL, CREB1, CREB5, CREBL2, CREM, CRYZ, CRYZL1, CSGALNACT1, CSNK2A1, CSRNP3, CSTPP1, CTNNA1, CTNNAL1, CTNNB1, CTNNBIP1, CTSC, CTTNBP2,
CUX1, CUZD1, CYP19A1, CYP27A1, CYP2R1, CYP4X1, CYTH1, CYTIP, DAAM1, DACH1, DAGLB, DAPP1, DAZAP1, DCAF6, DCAF8, DCK, DCP1B, DCTN6, DCUN1D5, DDB1, DDIT4, DDX39B, DDX47, DDX51, DEGS1,
DELEC1, DENND2B, DENND4C, DENND5B, DEPDC4, DEPP1, DERL1, DGLUCY, DHRS3, DHRSX, DHX15, DHX29, DICER1, DIPK1A, DIS3L, DISC1, DKFZp434P228, DLC1, DLG1, DLST, DLX6, DMAC2L, DMTF1, DMXL1, DMXL2,
DNAH11, DNAH12, DNAJB4, DNAJC1, DNAJC12, DNAJC18, DNAJC24, DNAJC25, DNAJC25-GNG10, DNAJC5B, DNAJC6, DNASE1, DNM1L, DPP8, DR1, DRC1, DROSHA, DSC2, DSE, DSP, DST, DSTN, DTNA, DTNB, DUSP14,
DUSP16, DUSP6, DUT, DXO, DYM, DYNC1I1, DYNC1I2, DYRK1A, DZIP1L, EBF1, ECH1, EEF1A1, EEPD1, EFCAB14, EFCAB3, EFHC1, EFNA5, EGFR, EGLN1, EHBP1, EIF2S3, EIF3H, EIF4A2, EIF4G3, ELAPOR2,
ELAVL2, ELF1, ELF2, ELMO1, ELP3, EML1, EML2, EMSY, EMX2, ENAH, ENC1, ENDOU, ENO1, ENTREP1, EPAS1, EPB41, EPB41L2, EPC1, EPCAM, EPHA4, EPHA6, EPM2A, EPRS1, EPS8, ERAP1,
ERC1, ERCC1, ERG, ERGIC2, ERMAP, ESCO2, ESM1, ETHE1, ETV4, ETV5, ETV6, EVL, EXOC4, EXOC6B, EXPH5, EXTL2, EXTL3, EYA1, EYA3, EYA4, F2RL2, FAABTP, FABP2, FAM13A, FAM13B,
FAM169A, FAM174B, FAM193B, FAM204A, FAM229B, FANK1, FAS, FAT3, FAT4, FBLN1, FBXL17, FBXL20, FBXO27, FBXO7, FBXW7, FCGR2A, FCHSD2, FDFT1, FDPS, FEM1B, FER, FERMT2, FEZF1, FGD4, FGF5,
FGGY, FGL1, FHIP1A, FHL1, FILIP1, FKBP7, FLVCR1, FMN1, FNDC3A, FNDC3B, FOCAD, FOXA1, FOXB1, FOXC1, FOXG1, FOXI3, FOXJ3, FOXN3, FOXO1, FOXP1, FOXP2, FRAS1, FREM2, FRMD6, FRRS1,
FRYL, FSAF1, FSBP, FSTL4, FTO, FUZ, FZD3, G2E3, G3BP2, GABARAP, GABARAPL1, GADD45A, GADD45B, GADL1, GALK2, GALNT5, GALNTL5, GAN, GART, GAS2L3, GAS6, GATA6, GATB, GBA1, GBE1,
GC, GCNT2, GDE1, GDF5, GDPD2, GEMIN8, GINM1, GIT2, GJA1, GJC1, GLI3, GLO1, GLRX, GLRX3, GLUL, GMDS, GMNC, GMNN, GNAL, GNAS, GNB4, GNG5, GNPNAT1, GNRH1, GPBP1,
GPC5, GPM6B, GPR107, GPR146, GPR160, GPR18, GPR183, GPRC5C, GPSM2, GREB1, GREB1L, GREM2, GRHL1, GRHL3, GSAP, GSPT1, GSTCD, GTF2F2, GTF2H4, GTPBP2, GTSF1, GUCY1A1, GULP1, H1-2, H1-4,
H2AC11, H2AC21, H2AC25, H2AC4, H2AC6, H2AC7, H2BC13, H2BC4, H2BC5, H3-3A, H3C1, H4C1, HADHA, HADHB, HAS2, HAT1, HAUS5, HBP1, HCAR3, HECTD1, HELLS, HERC4, HERC5, HERPUD1, HES4,
HEXA, HEY2, HIGD2B, HIKESHI, HIPK3, HIVEP1, HIVEP3, HJV, HLA-DMA, HLA-DQA1, HMBS, HMGA2, HNRNPA2B1, HNRNPC, HNRNPD, HNRNPH1, HNRNPR, HNRNPU, HOMER1, HOXA10, HOXA3, HOXA4, HOXA5, HOXA7, HOXA9,
HOXB3, HOXB4, HOXB5, HOXB6, HOXB7, HOXB8, HOXB9, HOXC4, HOXC6, HOXC9, HOXD11, HOXD3, HP1BP3, HS3ST3B1, HSPA4L, HSPBAP1, HSPD1, HTR3B, HUWE1, HYI, IBTK, ICA1L, ID2, IDE, IDH3A,
IER2, IFI44L, IFITM1, IFRD1, IFT74, IGF1R, IGF2BP2, IGF2BP3, IGFL4, IKBIP, IL17D, IL4I1, IL6ST, ILF2, IMPG2, ING3, INHBA, INO80D, INPP4B, INSM1, INTS11, INTS3, IPCEF1, IPO5, IPO8,
ISG15, ITGA1, ITPKB, ITPR1, ITPRID2, ITPRIP, ITSN1, JADE1, JADE2, JAZF1, JCAD, JMJD1C, JPH1, KBTBD2, KCNJ5-AS1, KCNK1, KCTD15, KCTD3, KCTD6, KDELR2, KDM1A, KDM3B, KDM4B, KDSR, KGD4,
KIAA0319, KIAA0825, KIAA1217, KIFC3, KLF14, KLF5, KLF6, KLF9, KLHDC2, KLHL25, KLHL8, KLKB1, KLRC2, KLRK1, KMT2E, KNL1, KREMEN1, KRT13, KTN1, LAMA3, LAMA4, LAMC1, LAMP1, LBR, LCOR,
LCP1, LEF1, LEMD1, LENG8, LGALS3BP, LGALS8, LGR4, LGR5, LIFR, LIG1, LIMA1, LIMCH1, LIN28B, LIPH, LMF1, LMNTD1, LMO4, LNPK, LNX1, LONRF1, LOX, LPP, LPXN, LRCH1, LRIG3,
LRMDA, LRP1B, LRPPRC, LRR1, LRRC17, LRRC27, LRRC31, LRRC49, LRRCC1, LRRFIP2, LSM14A, LSM4, LTBP1, LUC7L2, LY6K, LYPD1, LYRM1, MAB21L3, MACROH2A1, MAD1L1, MADD, MAF, MAGI1, MAGOHB, MAN1C1,
MAN2A1, MANBA, MANEA, MANSC4, MAP1LC3B, MAP2K5, MAP2K6, MAP3K4, MAP3K7, MAP3K8, MAP4K5, MAP7, MAPK14, MAPK4, MAPK6, MAPK8, MAPKAP1, MARCHF10, MARCHF6, MARCKS, MARK1, MARK2, MASP1, MAST2, MAST4,
MAT2B, MATR3, MAZ, MBNL1, MBP, MCC, MCCC2, MCF2L, MCM3, MDK, MDM2, MECOM, MED25, MEF2C, MEIS1, MEIS2, MEOX1, MESD, METAP1D, METAP2, METTL15, METTL5, METTL8, METTL9, MFSD6,
MGAT4A, MIA2, MICAL2, MICALL1, MIDEAS, MIER1, MKLN1, MLC1, MLLT3, MME, MN1, MNAT1, MORC3, MORF4L1, MPC2, MPP1, MPP7, MPPE1, MRGBP, MRPL36, MRPL41, MRPL57, MRPS15, MRPS18C, MRPS9,
MRTFA, MRTFB, MT-ND6, MTA3, MTAP, MTARC1, MTF2, MTHFD2L, MTIF3, MTMR3, MTREX, MTRFR, MTUS1, MXI1, MXRA7, MYB, MYNN, MYO10, MYO1B, MYO1D, MYOF, MYOT, MYPN, NAA15, NAA16,
NAALADL2, NAB1, NABP1, NACA, NAP1L1, NAP1L4, NAV2, NBEAL1, NBN, NCAM1, NCAPG2, NCK1, NCOA2, NCOA7, NCOR2, NDUFS7, NDUFV2, NEDD4, NEK2, NEK8, NET1, NFAT5, NFATC1, NFATC3, NFE2L2,
NFIA, NFIB, NFKB1, NFS1, NHSL1, NIN, NIPAL2, NIPBL, NIPSNAP2, NKIRAS1, NKX2-4, NLN, NME5, NMI, NMT2, NOC4L, NOP58, NPHP3, NPLOC4, NPM1, NPM2, NPNT, NPTX2, NQO2, NR2C2,
NR2F1, NR2F2, NR3C1, NRARP, NRAS, NRBP1, NRCAM, NRDC, NRG4, NRP1, NRP2, NSRP1, NSUN4, NT5C3A, NUAK1, NUCB2, NUDT18, NUDT4, NUDT4B, NUDT9, NUP214, NUP54, NUP62, NVL, NXN,
NXPE1, NXT1, OAT, OCC1, ODAD2, OGFRL1, OMG, OPA1, OR2I1, OSBPL8, OSBPL9, OSGIN2, OTUD3, OTULINL, OXCT1, OXR1, PABPC1, PACS1, PAK1, PALLD, PALM2AKAP2, PAM, PAMR1, PANK1, PANK2,
PAPLN, PAPOLA, PARN, PAXBP1, PBX1, PBX3, PCCA, PCDH18, PCDH7, PCF11, PCM1, PCNP, PDCL, PDE4B, PDE4D, PDE7B, PDE8B, PDIA5, PDK3, PDLIM5, PDZD2, PDZRN3, PELI2, PFDN1, PFN2,
PHACTR2, PHACTR3, PHACTR4, PHF10, PHF12, PHF3, PIK3R4, PIM1, PIP4K2B, PIP4P2, PIPOX, PISD, PITPNA, PIWIL2, PJVK, PKD2L2, PKIA, PKIB, PKIG, PKM, PKP2, PLA2G4A, PLAC8, PLAGL1, PLAU,
PLAUR, PLCB1, PLCE1, PLD1, PLEKHA2, PLEKHA5, PLEKHF1, PLEKHG1, PLEKHG7, PLK4, PLOD2, PLPP1, PLPP3, PLS3, PM20D2, PMAIP1, PMCH, PMVK, PNPLA7, PNRC1, PNRC2, POFUT3, POGZ, POLA1, POLDIP3,
POLG2, POLR2B, POLR2M, POLR3A, POM121, PPARGC1A, PPHLN1, PPIC, PPM1A, PPP1CC, PPP1R12A, PPP1R1A, PPP2CA, PPP2R2A, PPP3CC, PPP3R1, PPP4R3A, PPP6R3, PPT2, PPTC7, PRCP, PRDX1, PRDX3, PRICKLE1, PRKAA2,
PRKAB1, PRKAR1A, PRKCE, PRKCH, PRKD3, PRKG1, PRNP, PROCR, PROSER1, PROSER2, PRPSAP2, PRRT1, PRSS23, PSMB6, PSMC6, PSMD14, PSMG1, PSORS1C1, PTCH1, PTK2, PTPA, PTPN13, PTPN2, PTPRG, PTPRK,
PUM1, PUM2, QKI, R3HDM2, RAB11B, RAB11FIP4, RAB2A, RAB31, RAB4A, RABGAP1L, RAD17, RAD21, RAD23B, RAD51B, RAD52, RAI14, RANBP1, RANBP3L, RAPGEF4, RAPGEF6, RARB, RASAL2, RASEF, RBBP6, RBBP7,
RBFOX2, RBIS, RBL1, RBM12B, RBM17, RBM26, RBM27, RBM39, RBM4, RBM47, RBMS1, RBMX, RBPJ, RC3H2, RCAN1, RCAN2, RCCD1, RCOR1, REPIN1, RERE, REST, REV1, REV3L, REXO2, RFESD,
RFFL, RFLNA, RFTN1, RFWD3, RFX1, RGMB, RGS12, RGS16, RGS20, RHOBTB3, RHOT1, RIMS2, RIPK4, RIT1, RMDN3, RMI2, RNF10, RNF145, RNF207, RNF212B, RNF217, RNF43, ROCK1, ROCK2, RPAP2,
RPF1, RPH3AL, RPL27, RPL39, RPN2, RPS10, RPS10-NUDT3, RPS26, RPS29, RPS6KA3, RSRC1, RSRC2, RTN4, RUFY1, RUFY2, RUFY3, RUNX1, RUNX2, S1PR1, SACM1L, SAMD11, SAMD13, SART3, SATB1, SCAPER,
SCG5, SCML4, SCN8A, SCO1, SCUBE2, SDC3, SDCBP2, SDCCAG8, SDE2, SEC24D, SEM1, SEMA3C, SEMA6A, SEMA6D, SENP6, SENP8, SEPHS1, SERPINF1, SERTAD4, SESN1, SESN3, SETD2, SETD5, SF3A3, SFRP5,
SGK1, SGK3, SGMS1, SGPL1, SH2D4A, SH3BGRL3, SH3BP4, SH3GLB1, SH3KBP1, SH3RF1, SH3RF2, SHC4, SHLD2, SHROOM3, SHTN1, SIAH1, SIM2, SIN3B, SINHCAF, SIRAL2, SIX1, SKA2, SKAP1, SKAP2, SKIDA1,
SKP1, SLAIN2, SLC11A2, SLC13A4, SLC17A1, SLC17A5, SLC1A3, SLC26A7, SLC30A10, SLC33A1, SLC35D1, SLC35F1, SLC38A2, SLC38A9, SLC41A2, SLC49A4, SLC6A12, SLC7A11, SLC7A2, SLC7A6, SLC7A8, SLC9D1, SLCO3A1, SLF1, SLU7,
SMAD1, SMAD3, SMAD4, SMAD7, SMARCA2, SMARCB1, SMC3, SMC4, SMCHD1, SMG5, SMG8, SNAP23, SNAPC5, SNRPA1, SNX16, SNX27, SNX29, SNX9, SOCS6, SON, SORBS3, SOS1, SOWAHA, SOX2, SOX6,
SPAG9, SPATA13, SPATS2, SPATS2L, SPEN, SPIRE1, SPOCK1, SPOP, SPPL3, SPRED2, SRBD1, SRD5A3, SREK1, SRFBP1, SRI, SRP68, SRPK2, SRSF10, SRSF11, SRSF7, SSBP1, SSBP2, ST13, ST7, ST7L,
STAG2, STAMBPL1, STAT3, STEAP2, STK38L, STK39, STMND1, STOML3, STON2, STOX2, STRA6, STRBP, STX8, SUN1, SUPT16H, SUPT20H, SUV39H2, SVIL, SYNCRIP, SYNE2, SYNJ1, SYNPO, SYPL2, SYT11, SYTL5,
SZRD1, TAB2, TACC1, TAF15, TAF8, TAF9, TANK, TAOK3, TAP2, TARS2, TASOR, TBC1D1, TBC1D16, TBC1D2B, TBC1D31, TBC1D5, TBCA, TBK1, TBKBP1, TBL1X, TBPL1, TBX18, TCEAL8, TCEANC, TCERG1,
TCF24, TCF3, TCF4, TCF7L2, TCP11L2, TECTA, TES, TET2, TFAP2A, TFAP4, TFB1M, TGFB2, TGFB3, TGFBR3, TGIF1, THADA, THAP10, THAP2, TIAL1, TIAM2, TICAM2, TIMM44, TIMM9, TIPARP, TIPRL,
TLCD1, TLCD3B, TLCD5, TLE2, TLE3, TLE4, TLE6, TLK2, TLN2, TLX1, TM2D1, TM7SF3, TMBIM6, TMCO6, TMED7, TMEM100, TMEM123, TMEM131L, TMEM141, TMEM165, TMEM184C, TMEM200C, TMEM260, TMEM267, TMEM50A,
TMEM50B, TMEM79, TMF1, TMT1A, TNKS, TNPO1, TNRC18, TNRC6B, TNRC6C, TOB1, TOMM34, TOP6BL, TPD52, TPM1, TPM4, TPP2, TPT1, TRA2B, TRAF3IP2, TRAPPC2, TRAPPC2B, TRAPPC3L, TRAPPC4, TRDMT1, TRIB1,
TRIM24, TRIM38, TRIM69, TRIM9, TRIO, TRIP4, TRIP6, TRMT2A, TRPC4AP, TRPS1, TSC22D1, TSC22D3, TSC22D4, TSEN15, TSG101, TSHZ1, TSLIG3A, TSPAN12, TSPAN13, TSPYL4, TTC19, TTC23, TTC27, TTI2, TTLL8,
TUBA1A, TUBA1C, TUBB, TUBE1, TUT7, TWF1, TXNRD1, TXNRD2, TYRP1, TYSND1, U2SURP, UACA, UBAC2, UBC, UBE2E1, UBE2E3, UBE2G1, UBE2H, UBE2Q2, UBE3A, UBP1, UBQLN1, UCHL3, UGP2, ULK2,
ULK4, UMAD1, UQCC6, URI1, USP10, USP3, USP36, USP38, USP44, USP47, USP53, USP54, USP6NL, USPL1, UST, UTS2B, VAPA, VARS2, VAV3, VCF1, VCL, VEPH1, VEZF1, VGLL4, VIM,
VMP1, VNN2, VPS13B, VPS29, VPS51, VWA8, WARS1, WDR12, WDR25, WDR26, WDR62, WDR74, WHR1, WHRN, WNK1, WNT5A, WRNIP1, WWTR1, XKR9, XPO1, XPO5, XPO6, XPOT, XXYLT1, YAF2,
YAP1, YARS2, YBX3, YJU2B, YWHAE, YWHAZ, ZAR1L, ZBED5, ZBTB10, ZBTB18, ZBTB20, ZBTB38, ZBTB41, ZBTB7C, ZC2HC1C, ZC3H12C, ZCCHC14, ZCCHC2, ZCCHC7, ZCCHC8, ZDHHC2, ZEB1, ZEB2, ZFAND6, ZFC3H1,
ZFHX2, ZFP36L1, ZFP91, ZFP91-CNTF, ZFX, ZFYVE16, ZIC2, ZMYND11, ZMYND8, ZNF106, ZNF121, ZNF207, ZNF217, ZNF227, ZNF235, ZNF236, ZNF335, ZNF385B, ZNF410, ZNF503, ZNF510, ZNF521, ZNF608, ZNF609, ZNF775,
ZNF782, ZNF789, ZNF827, ZNRF2, ZZZ3
